GO term: L-leucine import across plasma membrane
Species: Schizosaccharomyces pombe
Database: Gene Ontology annotations
Description: The directed movement of L-leucine from outside of a cell, across the plasma membrane and into the cytosol.
Identifier: GO:1903801
Synonyms: L-leucine import into cell; leucine uptake
Parent terms: is a L-leucine transport; is a amino acid import across plasma membrane; is a L-alpha-amino acid transmembrane transport
Aspect: biological process
Evidence codes: IMP mutant phenotype

Genes annotated directly (1):
- agp3 (amino acid transporter): involved in, IMP PMID:22992726
